Organism: Candida parapsilosis CDC317
Source: Gene Ontology annotations
Aspect: biological process
Evidence codes: IEA electronic annotation

Genes annotated directly (1):
- TPD3 (protein phosphatase 2A structural subunit): acts upstream of or within, IEA

Further genes annotated to more specific terms (4):
- CPAR2_201100 (uncharacterized protein)
- CPAR2_205920 (uncharacterized protein)
- KIN2 (serine/threonine protein kinase)
- RHO2 (Rho family GTPase)

GO term: establishment or maintenance of cytoskeleton polarity
Any cellular process that results in the specification, formation or maintenance of polarized cytoskeletal structures.
Identifier: GO:0030952
Parent terms: is a cytoskeleton organization; is a establishment or maintenance of cell polarity
Child terms with annotated genes: establishment or maintenance of actin cytoskeleton polarity (3); establishment or maintenance of microtubule cytoskeleton polarity (1)
